Organism: Homo sapiens
Source: Alliance of Genome Resources disease annotations
Evidence codes: IAGP association of genotype and phenotype

Associated genes (1):
- BBS9: implicated, IAGP

Disease: Bardet-Biedl syndrome 9
A Bardet-Biedl syndrome that has material basis in homozygosity or compound heterozygosity for mutations in the PTHB1 gene on chromosome 7p14.
Identifier: DOID:0110131
Synonyms: BBS9; BBS9-related ciliopathy; BBS9-related condition
Parent terms: is a Bardet-Biedl syndrome
